Organism: Homo sapiens
Source: miEAA, NPInter mature

microRNAs (60):
hsa-miR-556-3p, hsa-miR-1286, hsa-miR-20a-3p, hsa-miR-17-3p, hsa-miR-154-3p, hsa-miR-93-3p, hsa-miR-3065-3p, hsa-miR-1271-5p, hsa-miR-429, hsa-miR-6807-3p, hsa-miR-3145-3p, hsa-miR-151a-3p, hsa-miR-28-3p, hsa-miR-424-3p, hsa-miR-330-3p, hsa-miR-708-3p, hsa-miR-3160-3p, hsa-miR-487a-3p, hsa-miR-520d-3p, hsa-miR-217-5p, hsa-miR-186-3p, hsa-miR-450a-5p, hsa-miR-96-3p, hsa-miR-519d-3p, hsa-miR-20b-3p,
hsa-miR-142-3p, hsa-miR-497-3p, hsa-miR-376c-3p, hsa-miR-15b-3p, hsa-miR-4291, hsa-miR-200c-3p, hsa-miR-524-3p, hsa-miR-1283, hsa-miR-7-1-3p, hsa-miR-4296, hsa-miR-587, hsa-miR-4265, hsa-miR-452-3p, hsa-miR-200b-3p, hsa-miR-526b-3p, hsa-miR-325, hsa-miR-7-2-3p, hsa-miR-299-3p, hsa-miR-216b-5p, hsa-miR-548l, hsa-miR-889-3p, hsa-miR-515-3p, hsa-miR-519e-3p, hsa-miR-548t-5p, hsa-miR-3139,
hsa-miR-195-3p, hsa-miR-106b-3p, hsa-miR-33b-3p, hsa-miR-656-3p, hsa-miR-16-2-3p, hsa-miR-4322, hsa-miR-182-3p, hsa-miR-106a-3p, hsa-miR-16-1-3p, hsa-miR-15a-3p

microRNA set: DOCK4
